Gene list: EBC-1
Species: Homo sapiens
Database: Enrichr library DepMap CRISPR GeneDependency CellLines 2023
Set type: genes whose CRISPR knockout reduces the fitness of a cancer cell line
Resource: https://depmap.org/

Genes (458):
A4GALT AARD ABCB1 ACHE ADAT3 ADCY3 ADGRF3 ADSS2 AGFG2 AK2 ALAD ALKBH4 ANKDD1A ANKIB1 ANKRD7 ANTXRL AP1G1 AP4M1 APBA2 APC2 AQP7 ARHGAP11A ARID2 ARMC10 ARPC1B
ASNS ASZ1 ATG9A ATP5PF ATXN10 AZGP1 BAZ1A BCAP31 BCS1L BHLHA15 BRD2 BRD7 BRI3 BRPF1 C10orf95 C1QTNF5 C9orf78 CAB39 CABP4 CAMLG CAPZA2 CASC3 CASTOR2 CAV1 CAV2
CCDC12 CCDC71L CCDC88B CCL27 CCNC CDC25B CDC42EP2 CDIN1 CDK6 CEP85 CFTR CGNL1 CHRND CHRNG CHST1 CHTF8 CIAO2A CIB4 CIRSR CIT CKAP2L CLDN15 CNN2 CNPY4 COA5
COA7 COL1A2 COL26A1 COQ2 COQ8B COX11 COX4I1 COX5B CPAMD8 CRK CSDE1 CTRB2 CTTNBP2 CWF19L1 CXCL2 CYC1 CYP3A5 DACT1 DAPK2 DDX1 DHX35 DICER1 DLD DLG5 DLST
DLX5 DNAJA1 DNLZ DOCK5 DOT1L DPH1 DPY30 DPYSL5 DRAP1 DROSHA DSTN E2F1 E2F3 ECEL1 EEF1A1 EFR3A EHMT1 EHMT2 EIF4H EML1 ERCC1 ERCC6L EXOC8 FAAP100 FAF2
FAM131C FAM25A FANCD2 FANCI FBLIM1 FBXO24 FCGR1A FCHO2 FIS1 FLII FOSL1 FOXA2 FOXM1 FOXP2 GAB1 GAL3ST4 GAREM2 GART GATB GET1 GET4 GJC3 GLRX5 GLTP GMNN
GNB2 GOLGA8M GPC2 GPR137 GRAP H2AC7 H2AC8 H2BC3 H3C11 HADHA HMGN1 HNRNPR HS1BP3 HSD17B10 ID1 IDH3A IGDCC3 IGDCC4 IL12RB1 IMPDH2 INSM2 INTS4 JMJD6 JUN JUND
KATNB1 KCND2 KDM8 KHK KIF22 KLF16 KPNA7 KRAS KRT31 KRTAP10-9 KRTAP21-1 KRTAP5-3 LAMB1 LAMB4 LAMTOR4 LARGE2 LARP6 LCE1B LCE1F LCE2C LEMD2 LENG1 LMTK2 LRCH4 LRRC37A2
MAP3K11 MAP3K7 MAPK8IP1 MARK2 MBLAC1 MBTD1 MBTPS2 MCMBP MED16 MED23 MED24 MEGF11 MEMO1 MEN1 MET METTL15 MMP17 MMP23B MOGAT3 MRPL14 MRPL23 MRPL24 MRPS28 MRPS6 MTRF1L
MUC17 MUC20 MYZAP NACC1 NAGA NAMPT NCOA5 NDUFA2 NDUFA3 NDUFA6 NDUFA8 NDUFA9 NDUFAF7 NDUFB1 NDUFB4 NDUFB6 NDUFB8 NDUFC1 NDUFS1 NDUFS2 NDUFS3 NDUFS7 NEU2 NFE2L3 NFIC
NFKBIA NIPA2 NOS1AP NPAS3 NPM1 NPPC NSMCE4A NUP35 NUTM2A NYAP1 OCM2 OLA1 OR10C1 OR1D5 OR1E2 OR4A5 OR4C46 ORAI2 OTUD5 PC PCNX3 PDCL3 PDE12 PDPR PDSS1
PEX1 PF4 PFAS PHF12 PHF24 PIGH PIK3CG PIK3R4 PILRA PIN4 PLAC8 PLEKHM1 POLR1G PON2 POT1 PPIP5K1 PRCC PRR30 PRRC2A PTAR1 PTBP1 PTCD1 PTGDR PTMS PUM2
PYM1 PYURF QRSL1 RAB10 RAB3A RAB5C RAB6A RAB7A RASGRP2 RB1CC1 RBM10 RBSN RCC1L RCOR2 RELA RELN REV3L RFK RFWD3 RGPD4 RICTOR RNF168 RNF31 RPL13A RPL15
RPL21 RPL23A RPL35A RPL36A RPL6 RPL7L1 RPS10 RPS2 RPSA RRAD RRN3 RSPH9 RSRC2 RTL1 SAG SALL3 SAP130 SAP25 SCG5 SCYL1 SDC1 SDHAF1 SDHAF2 SDHB SERF2
SERHL2 SERINC4 SETD2 SFR1 SGCE SINHCAF SLC12A9 SLC20A1 SLC25A29 SLC25A38 SLC25A51 SLC26A3 SLC26A4 SLC26A5 SLC2A1 SLC30A3 SLC38A2 SLC39A10 SLC3A2 SLC7A5 SLTM SMAD6 SMG1 SMS SMURF1
SNORC SNRPD3 SNX17 SOS1 SP1 SPACDR SPIC SPMIP6 SPRR1B SPTSSA SRD5A3 SRPK2 SRSF9 STAG3 STAMBP STRC SUPT20H SYNCRIP SYPL1 TADA3 TAF6L TAFAZZIN TCF20 TEAD1 TECPR1
TEF TEN1 TES TEX44 TGFBRAP1 THAP5 TIPARP TLE3 TMEM119 TMEM127 TMEM229B TMEM242 TP53I3 TRAF2 TRAPPC14 TRIM4 TRIM54 TRIM56 TRIP6 TSC22D2 TSC22D4 UBE2QL1 UBE2S UBE2T UBR5
UCN UFSP1 UQCC3 UQCRQ USE1 USP50 VCPIP1 VGF VPS16 VPS36 VPS45 VTI1B WAC WBP2NL WDR36 WDR45 WDR70 WDR76 WNT2 WWP2 WWTR1 YEATS2 YWHAZ ZC3H13 ZFC3H1
ZFX ZKSCAN5 ZMYND8 ZNF655 ZNF789 ZNHIT1 ZSCAN21 ZSWIM8
